# riboflavin biosynthetic process

Organism: Schizosaccharomyces pombe
Source: Gene Ontology annotations
Aspect: biological process
Evidence codes: EXP inferred from experiment; IBA biological aspect of ancestor; IDA direct assay; IEA electronic annotation; ISO sequence orthology

The chemical reactions and pathways resulting in the formation of riboflavin (vitamin B2), the precursor for the coenzymes flavin mononucleotide (FMN) and flavin adenine dinucleotide (FAD).

Genes annotated directly (8):
- fmn1 (riboflavin kinase Fmn1): involved in, IEA
- rib1 (GTP cyclohydrolase): involved in, IEA; IBA
- rib2 (bifunctional CMP deaminase family methyltransferase/riboflavin-specific deaminase): involved in, ISO; IEA
- rib3 (3,4-dihydroxy-2-butanone 4-phosphate synthase): involved in, IEA; IBA
- rib4 (6,7-dimethyl-8-ribityllumazine synthase): involved in, EXP PMID:11856310; IEA; IBA
- rib5 (riboflavin synthase Rib5): involved in, IDA PMID:14690539; IBA; IEA
- rib7 (5-amino-6-(5-phosphoribosylamino) uracil reductase): involved in, IEA; ISO
- urg1 (GTP cyclohydrolase II): involved in, IEA

Identifier: GO:0009231
Synonyms: riboflavin anabolism; riboflavin biosynthesis; riboflavin formation; riboflavin synthesis; vitamin B2 biosynthesis; vitamin B2 biosynthetic process
Parent terms: is a riboflavin metabolic process; is a water-soluble vitamin biosynthetic process; is a flavin-containing compound biosynthetic process
